(aminooxy)acetic acid
Homo sapiens, DSigDB

Evidence: text mining of abstracts

Genes named with it (4):
- ATP8A2 (ATPase phospholipid transporting 8A2): PMID 20562422, 23836652, 24948272, 22911736, 24948305
- CBS (cystathionine beta-synthase): PMID 24953676, 24119224, 21533862, 24948220, 24948255
- INS (insulin): PMID 22078937, 22465007, 20599741, 21505151, 21464101
- PRDX1 (peroxiredoxin 1): PMID 23043860, 24948278, 21533862, 24157974, 24948255, 24145109
